# Stem cell, Pancreas

Organism: Mus musculus
Source: CellMarker 2.0
Tissue: Pancreas
Condition: normal

Marker genes (6):
- Pdia4 (protein disulfide isomerase associated 4): experiment (PMID 34731654)
- Prom1 (prominin 1): reported as CD133; experiment (PMID 34731654)
- Ptf1a (pancreas specific transcription factor, 1a): experiment (PMID 34731654)
- Pdx1 (pancreatic and duodenal homeobox 1): experiment (PMID 22954115, 34731654)
- Sox9 (SRY (sex determining region Y)-box 9): experiment (PMID 34731654)
- Aldh1a1 (aldehyde dehydrogenase family 1, subfamily A1): experiment (PMID 34731654)

Cell Ontology: CL:0000034
Papers: Establishment of a new method to induce the differentiation of embryonic pancreatic cells into mature endocrine cells. Zhongguo yi xue ke xue yuan xue bao. Acta Academiae Medicinae Sinicae 2012 (PMID 22954115) | Pancreatic beta cell neogenesis:Debates and updates. Cell metabolism 2021 (PMID 34731654)
